Organism: Homo sapiens
Source: GenCC gene-disease validity submissions

Genes (1):
- KCNK3 (potassium two pore domain channel subfamily K member 3): strong (autosomal dominant, G2P) PMID:33057194 PMID:36195757

Disease: KCNK3-related developmental delay with sleep apnea
Identifier: MONDO:0700360
